ZNF490 (zinc finger protein 490)
Homo sapiens, ChEA3 tissue library, osteoblast

Content: genes co-expressed with the factor in samples of this tissue

Co-expressed genes (300):
ZNF442, SLC25A47P1, DIP2C-AS1, CHCHD4P5, NFU1P2, TRAPPC2P2, RPS3AP42, AP000857.2, H1-5, RP11-277I20.2, OR3D1P, RP1-27C22.1, RPS26P5, AC083875.2, CTD-2008O4.1, AC005086.3, RP11-320P11.1, RIMBP3C, PLCG2, H2AC21, HSBP1P1, AC004945.1, POU5F2, KCNJ13, EIF4E2P1,
H4C4, MTRNR2L10, RP11-21M7.2, TMEM14EP, RP11-453N18.1, AP000769.1, SHOC1, AL358113.1, RP11-170N16.2, H2AC4, TAS2R30, AC093084.1, RP11-81B10.2, RAB37, RP11-393I2.2, ELOBP4, RP4-777G9.1, SMG1P3, RP11-176H8.1, CTB-159G17.4, RP11-673D15.7, HLA-Z, MARK2P8, MTRNR2L13, SNRPGP18,
HLA-DPB2, MAPK9, AC000367.1, STON2, GPR137C, RP11-410C4.2, CTB-20D2.1, RP11-3K24.3, RSU1P3, APOBEC4, VNN3P, SLC1A6, OMG, LHFPL5, RP11-5N19.3, H2BC13, KIAA0825, B3GAT1, RP11-613M10.8, TIGD1, PPEF2, SMG1P1, RP1-34B20.21, DNAH7, ZNF460,
RP1-102G20.4, AP3B2, FMO3, GDAP2, RP11-144O23.22, MTRNR2L1, H1-4, FAM133CP, PCDHGB8P, TAS2R9, RP11-430H12.2, H2BC10, H4C5, ANAPC10P1, TNRC6B, H2BC3, RP11-19G24.2, PRR13P1, SPATA31G1, AC016549.1, MTRNR2L12, RP11-272L13.4, TNPO1P1, RTL1, UHRF2P1,
PHB1P2, GPR22, ILF2P1, RPS16P5, RP11-454F8.2, RP11-124L9.1, RPL36AP48, ZNF557, RP11-201O14.1, H4C6, RP11-768G7.1, H2AC17, PLLP, ANKRD36C, RP11-795J1.2, RP11-475D10.5, KLHL24, OR12D3, KCND2, H4C16, RP11-180I4.1, BLID, ZBTB20, ANKRD30BL, IL7,
RP11-384L8.2, RP11-43D4.2, BMS1P22, TOR1AIP2, HSPD1P11, NXNL2, KATNBL1P2, H4C3, NIP7P3, H4C2, RP11-9J18.1, HMGB1P23, AC007327.6, RPL18P10, MTRNR2L8, H2BC4, OR7E2P, AC069063.2, RP11-420B22.2, CEP295NL, RP11-1J11.1, H2AC14, RP11-182I10.2, RP11-2J18.1, POMK,
RP11-666A8.11, H2AC15, MKRN5P, RALGAPA1P1, RP11-162A12.3, SNX2P2, AC004076.9, CTC-527H23.1, KRT18P12, GNG10P1, EVI2A, DELEC1, RPL21P23, GCSAML, OFD1P17, RP11-532F6.2, TCP11L2, MRPL37P1, H2AC20, DDX3P2, B3GALNT1P1, TBL1XR1, OR7E13P, HNRNPA1P68, SLCO4C1,
TRIM17, PCDHGB9P, H2BC15, ZNF121, ATP8A2P2, H2AC12, AP004290.1, RP11-211A18.1, USH2A, CCDC7, CIAO2AP1, MTCYBP32, ZSWIM1, PPP1R17, ZBED6, DYNC2H1, ANKRD44, RP11-603K19.1, DDX18P5, APLF, AC092881.1, SUMO2P14, DSE, H2AC7, ZNF415P1,
RP13-461N9.2, ZNF805, KCNRG, RP11-193I22.2, TTC34, KLHL11, ELOA3P, DYNAP, FAM204CP, DUTP7, ADAM32, RP11-484L7.2, VPS13C, RLIMP1, EML2, RP11-8L18.3, RP11-272L13.2, RP11-252A24.2, RP5-916O11.3, PSAPL1, GPR18, RP11-157K17.5, ANGPTL3, RP11-226E21.4, RP11-307N16.6,
DAOA, RP11-613H2.1, RP11-767L7.2, CTA-298G8.2, ZNF808, COX6CP14, CCDC171, ARHGAP15, RPSAP57, H2AC13, TRAPPC3L, LONRF2P1, FNIP1, AC096921.2, CATSPERT, ZNF717, TRAJ5, RP4-728D4.3, NOTCH2NLA, ANKRD20A19P, BMS1P7, IPO8P1, MAGI2, ZNF141, RP11-424M22.1,
CSPG4P11, TAS2R64P, HIPK3, PNPT1P1, BIRC6, RP5-979D14.1, TULP4, HNRNPA1P29, RNF169, AC074375.1, RPL17P17, RP11-467I20.4, ICA1L, KANSL1L, RPL3P6, TVP23CP1, LARP4P, MTND4P32, AC013286.1, ATL3, POU5F1P5, ERVFRD-1, PSMD10P1, ADGB, PCCA,
PCNAP1, RP11-208G20.3, BAZ2B, RP3-453I5.2, DSEL, HERC1, ZNF451, UBE2FP2, TENM4, ACSM5, RP11-16E23.4, BICC1, RP1-37M3.8, CBX5P1, RP11-317B17.4, LRIG2, RBM15, GTF2IP7, H3C3, LSM1P1, FBXW7, SEPTIN7P6, SMG1P4, RP11-673D15.8, PRDX2P3
